GO term: lipid oxidation
Species: Bos taurus
Database: Gene Ontology annotations
Description: The removal of one or more electrons from a lipid, with or without the concomitant removal of a proton or protons, by reaction with an electron-accepting substance, by addition of oxygen or by removal of hydrogen.
Identifier: GO:0034440
Parent terms: is a lipid modification
Child terms with annotated genes: fatty acid oxidation (52); lipoprotein lipid oxidation (1)
Aspect: biological process
Evidence codes: IBA biological aspect of ancestor; IEA electronic annotation

Genes annotated directly (2):
- ALOX12E (arachidonate lipoxygenase, epidermal): involved in, IEA
- ALOXE3 (arachidonate lipoxygenase 3): involved in, IEA

Genes annotated directly: involved in, IEA; IBA (5):
ALOX12B, ALOX5, ALOX15, ALOX15B, ALOX12

Further genes annotated to more specific terms (51):
- ABCD4 (ATP binding cassette subfamily D member 4)
- ABCD2 (ATP binding cassette subfamily D member 2)
- HSD17B10 (hydroxysteroid 17-beta dehydrogenase 10)
- HADHB (hydroxyacyl-CoA dehydrogenase trifunctional multienzyme complex subunit beta)
- ECHDC1 (ethylmalonyl-CoA decarboxylase 1)
- ACOXL (acyl-CoA oxidase like)
- ACOX1 (acyl-CoA oxidase 1)
- CPT1A (carnitine palmitoyltransferase 1A)
- LOC511425 (acyl-CoA dehydrogenase family, member 10)
- DECR1 (2,4-dienoyl-CoA reductase 1)
- ECHDC2 (enoyl-CoA hydratase domain containing 2)
- CYP4V2 (cytochrome P450 family 4 subfamily V member 2)
- PHYH (phytanoyl-CoA 2-hydroxylase)
- ACAT1 (acetyl-CoA acetyltransferase 1)
- HADHA (hydroxyacyl-CoA dehydrogenase trifunctional multienzyme complex subunit alpha)
- ACADS (acyl-CoA dehydrogenase short chain)
- ACAA2 (acetyl-CoA acyltransferase 2)
- ACADVL (acyl-CoA dehydrogenase very long chain)
- GCDH (glutaryl-CoA dehydrogenase)
- ADIPOQ (adiponectin, C1Q and collagen domain containing)
- ECHS1 (enoyl-CoA hydratase, short chain 1)
- ETFB (electron transfer flavoprotein subunit beta)
- CRAT (carnitine O-acetyltransferase)
- ACOX2 (acyl-CoA oxidase 2)
- PPARD (peroxisome proliferator activated receptor delta)
- ACOX3 (acyl-CoA oxidase 3, pristanoyl)
- HADH (hydroxyacyl-CoA dehydrogenase)
- ECH1 (enoyl-CoA hydratase 1)
- CYP4B1 (cytochrome P450 family 4 subfamily B member 1)
- C1QTNF9 (C1q and TNF related 9)
- C7H19orf67 (chromosome 7 C19orf67 homolog)
- A0A3Q1LS03
- ACAD10 (acyl-CoA dehydrogenase family member 10)
- CPT1C (carnitine palmitoyltransferase 1C)
- SCP2 (sterol carrier protein 2)
- CPT2 (carnitine palmitoyltransferase 2)
- ABCD3 (ATP binding cassette subfamily D member 3)
- HACL1 (2-hydroxyacyl-CoA lyase 1)
- HACL2 (2-hydroxyacyl-CoA lyase 2)
- ETFA (electron transfer flavoprotein subunit alpha)
- ACADM (acyl-CoA dehydrogenase medium chain)
- CPT1B (carnitine palmitoyltransferase 1B)
- ECI1 (enoyl-CoA delta isomerase 1)
- MTLN (mitoregulin)
- HAO2 (hydroxyacid oxidase 2)
- ADH5 (alcohol dehydrogenase 5 (class III), chi polypeptide)
- SLC27A2 (solute carrier family 27 member 2)
- CROT (carnitine O-octanoyltransferase)
- A0ABI0NQ98
- EHHADH (enoyl-CoA hydratase and 3-hydroxyacyl CoA dehydrogenase)
- HSD17B4 (hydroxysteroid 17-beta dehydrogenase 4)
